rno-miR-345-3p
Rattus norvegicus, miRDB v6.0

Method: targets predicted by MirTarget, scored from 50 to 100; a score above 80 is most likely real

Predicted targets, score 80 to 90 (21):
- Adarb2 (adenosine deaminase RNA specific B2)
- Calu (calumenin)
- Cdk17 (cyclin-dependent kinase 17)
- Clasp2 (cytoplasmic linker associated protein 2)
- Cpt2 (carnitine palmitoyltransferase 2)
- Dlc1 (DLC1 Rho GTPase activating protein)
- Fut9 (fucosyltransferase 9)
- Il13ra1 (interleukin 13 receptor subunit alpha 1)
- Larp4b (La ribonucleoprotein 4B)
- Lce1f (late cornified envelope 1F)
- Loxl4 (lysyl oxidase-like 4)
- Pex19 (peroxisomal biogenesis factor 19)
- Pou2f1 (POU class 2 homeobox 1)
- Ptpn4 (protein tyrosine phosphatase, non-receptor type 4)
- Shcbp1l (SHC binding and spindle associated 1 like)
- Sinhcaf (SIN3-HDAC complex associated factor)
- Slc38a6 (solute carrier family 38, member 6)
- Snx19 (sorting nexin 19)
- Steep1 (STING1 ER exit protein 1)
- Tmed2 (transmembrane p24 trafficking protein 2)
- Ube2v1 (ubiquitin conjugating enzyme E2 V1)

Predicted targets, score 90 to 100 (6):
- Cabyr (calcium binding tyrosine phosphorylation regulated)
- Dcx (doublecortin)
- Myod1 (myogenic differentiation 1)
- Nefl (neurofilament light chain)
- Slco1a1 (solute carrier organic anion transporter family, member 1a1)
- Sptbn2 (spectrin, beta, non-erythrocytic 2)

Transcript models since retired from RefSeq, score 80 or more (2):
- NM_001108213
- NM_001109374
